# MSGN1 (mesogenin 1)

Organism: Homo sapiens
Source: ChEA3 tissue library, prostate
Content: genes co-expressed with the factor in samples of this tissue

Co-expressed genes (300):
AC092578.1, RP4-801G22.3, RP4-771M4.2, AQP12A, MTND3P16, RP4-633H17.2, MTND4LP17, AC007969.4, RPS17P1, RP11-690C23.3, LIN28AP1, RP11-756P10.1, RP3-336K20__B.2, AC016561.1, CTD-2593A12.3, RP11-270B14.1, RP11-122G18.9, AQP12B, RP4-682E18.1, CYCSP12, BCL2L12P1, Z95704.3, C1orf185, MCFD2P1, RP3-522D1.2,
AC096649.1, ACOT12, RP11-136I13.1, AC092159.1, RP11-373N24.2, MAS1L, DPPA2P3, RPL3P13, H1-8, ASS1P7, UBL5P3, CTD-2301A4.1, PABPC1P7, ELOCP21, FAM170A, MRPL50P1, AC092933.3, RP11-98D18.7, CTXN3, MRPL57P3, RP11-480D4.4, PRSS46P, RP11-731C17.1, RP11-369K17.2, C3orf22,
RP11-447H19.4, RP11-435F17.3, RP11-517B11.6, AC069213.4, AC005041.11, GUSBP6, GTF3AP1, VN1R13P, UBTFL8, CTC-447K7.1, RP11-451H23.1, DAP3P2, RP11-478C6.1, A4GNT, RPL6P9, RP5-837O21.2, DUX4L9, NPY5R, RP11-440D17.5, RPL7P17, RP11-492I2.1, CTD-2522B17.8, OR7E122P, MARK3P3, EIF3KP1,
SEPHS1P6, BRD9P2, IL17B, RP11-416H1.1, RP3-520B18.1, RPSAP39, CTC-563A5.4, RPL23AP40, RP11-648M2.1, GTF2F2P1, GNAT1, RP11-550I24.3, RP11-449H3.2, OR13Z3P, POU4F3, RP11-708J19.3, SMIM23, RP11-123J14.4, MTCO2P21, RP11-332L8.1, RXFP3, ZDHHC19, CFAP100, RP11-457M11.6, HSD3BP3,
RP11-72K17.1, AOX3P, SNAI1P1, KRT18P63, CTD-3214H19.12, C5orf52, RP11-669B18.1, RPL21P42, IL38, CTD-2235C13.1, ROPN1, TVP23BP1, HTR1F, RP11-57B24.1, COX6B1P5, AC015977.5, TMED10P2, HSPE1P23, RP11-466G12.2, ACTG1P1, RP11-206P5.2, RP11-530A18.1, RP11-10L12.1, ALG1L6P, RPL17P17,
RP11-478C6.6, RP11-447L10.1, RP11-764I5.1, RP11-546B8.3, HELT, OR14L1, AC007919.19, HMGA1P2, SLC25A31, DDX11L10, TRIML1, RP11-390G14.1, COX20P2, HMGB3P3, SLC31A1P1, GAPDHP47, CTD-2275D10.2, SETP11, ZNF474, RP11-157J24.1, BCL9P1, PRDX2P3, RP11-10K17.3, SPZ1, AC011242.5,
ALG1L7P, SOX30, TMPRSS11GP, HUS1B, GMPSP1, RP11-798K23.5, LRRC14B, GPX5, ALLC, RP11-201K10.3, CPA3, RP11-420L9.2, GABRG1, DDTP1, TXNRD3, TRIM61, TEKT4, SLC17A3, RP11-72M10.4, CTD-2195M15.1, KRT18P15, SETP17, GCNT2P1, RP11-780M14.1, AC009237.11,
MTATP6P13, CTD-2015H6.2, RPL12P21, RP11-26H16.4, RP1-130G2.1, DAZL, RP11-447H19.3, PLAC8L1, CCDC185, VN1R20P, AF196972.3, AC016894.1, GAPDHP59, ADAD1, CTC-428G20.1, SEPHS2P1, AC020550.7, PDHA1P1, WBP11P1, RPL7P18, FOXD4L1, KCNMB2, XBP1P1, TMED11P, RP11-395L14.13,
ZNF33CP, RAB5CP2, RP11-83A24.1, RP11-529F4.1, MTND4P11, RP11-119J18.1, ZNF732, RP11-529A4.4, RP11-384L8.2, PRAMEF12, SLC6A7, PIP5K1P1, BTN1A1, SLC25A2, RP11-381E24.4, ZNF366, SLC34A1, ALMS1P1, RPL38P4, RPS14P8, RPL7P15, ERICH6, TM4SF19-DYNLT2B, RP5-966M1.7, PRAMEF22,
RP11-163O19.8, HSPA8P19, RP11-281O15.7, RP11-529H22.1, AC007679.4, RP11-461G12.2, RP11-1029M24.1, MTCO3P9, RP11-65E22.2, HMGB3P22, NR1I2, RP11-723O4.3, SERBP1P3, RPL7AP26, TMPRSS7, RP3-400B16.2, LARP1P1, KRT8P29, AC011742.3, RP11-72K17.2, AFP, AC104451.2, CCDC190, SETP12, ZNF603P,
GNL3LP1, ROPN1B, RP11-567M21.3, DPPA2P2, CTD-2375G15.1, RP11-299J3.6, OR7E59P, SPINK8, MYL12BP2, TLR9, HESX1, RP11-214O14.1, AC138517.6, AC010900.2, RP11-15B17.2, TMPRSS11CP, TMCO5A, SLC4A9, AC069257.6, APOC4, RPS4XP7, GBA3, HGFAC, SMARCE1P6, FOSL1P1,
IL5, RP11-456N14.6, PCDHA1, ZNF602P, BOLA2P2, TEX44, PRSS45P, AC132008.1, AC016577.1, CDHR2, TIFAB, ARHGAP42P5, SOWAHA, HMGB1P27, AC092651.1, RP11-92K2.2, OTP, TXNP5, AC097523.1, LTC4S, TTC23L, FGF18, RP11-668G10.2, RP11-39E3.5, KRT18P34
